Organism: Rattus norvegicus
Source: Gene Ontology annotations
Aspect: cellular component
Evidence codes: IDA direct assay; ISO sequence orthology

Genes annotated directly (2):
- Pklr: part of, ISO
- Pkm: part of, IDA PMID:1883388

GO term: pyruvate kinase complex
A protein complex which is capable of pyruvate kinase activity.
Identifier: GO:1902912
Parent terms: is a transferase complex, transferring phosphorus-containing groups
